# astrocyte development

Organism: Danio rerio
Source: Gene Ontology annotations
Aspect: biological process
Evidence codes: IMP mutant phenotype

The process aimed at the progression of an astrocyte over time, from initial commitment of the cell to a specific fate, to the fully functional differentiated cell. An astrocyte is the most abundant type of glial cell. Astrocytes provide support for neurons and regulate the environment in which they function.

Genes annotated directly (1):
- sash1a (SAM and SH3 domain containing 1a): acts upstream of or within, IMP PMID:37741309

Further genes annotated to more specific terms (1):
cntf

Identifier: GO:0014002
Synonyms: astrocyte cell development
Parent terms: is a glial cell development; part of astrocyte differentiation
Child terms with annotated genes: astrocyte activation (1)
